Disease: Cytomegalovirus encephalitis
Species: Homo sapiens
Database: DisGeNET, all sources
UMLS: C0238097
Class: Disease or Syndrome

Score below 0.1, mostly text-mined (8):
PARP1, CASP3, CASP6, CXCL10, CCL2, ZNF175, AZIN2, GADL1
